# right ventricular cardiac muscle tissue morphogenesis

Organism: Bos taurus
Source: Gene Ontology annotations
Aspect: biological process
Evidence codes: IEA electronic annotation

The process in which the anatomical structures of the right cardiac ventricle muscle are generated and organized.

Genes annotated directly (1):
- ZFPM2 (zinc finger protein, FOG family member 2): involved in, IEA

Identifier: GO:0003221
Synonyms: right ventricle myocardium morphogenesis
Parent terms: is a ventricular cardiac muscle tissue morphogenesis; part of cardiac right ventricle morphogenesis
